Organism: Homo sapiens
Source: Gene Ontology annotations
Aspect: biological process
Evidence codes: IEA electronic annotation; ISS sequence or structural similarity

Genes annotated directly (2):
- SEMA5A (semaphorin 5A): involved in, ISS (occurs in prosomere)
- SLIT1 (slit guidance ligand 1): involved in, IEA

GO term: negative regulation of axon extension involved in axon guidance
Any process that stops, prevents, or reduces the frequency, rate or extent of axon extension involved in axon guidance.
Identifier: GO:0048843
Synonyms: down regulation of axon extension involved in axon guidance; down-regulation of axon extension involved in axon guidance; downregulation of axon extension involved in axon guidance
Parent terms: is a negative regulation of axon extension; is a regulation of axon extension involved in axon guidance; is a negative regulation of chemotaxis
Regulates: negatively regulates axon extension involved in axon guidance
